Organism: Rattus norvegicus
Source: Rat Genome Database disease ontology annotations
Evidence codes: ISO sequence orthology

Genes annotated directly (1):
- Tm2d3 (TM2 domain containing 3): ISO from ClinVar

Disease: neurocardiorenal malformation syndrome
A physical disorder characterized by severe developmental delay associated with microcephaly, distinctive facial features, and multiorgan involvement including cardiac and renal malformations that has material basis in homozygous or compound heterozygous mutation in the TM2D3 gene on chromosome 15q26.
Identifier: DOID:0070719
Synonyms: TM2D3-RELATED DISORDER
Parent terms: is a autosomal recessive disease; is a physical disorder
